Organism: Homo sapiens
Source: Alliance of Genome Resources disease annotations
Evidence codes: IAGP association of genotype and phenotype; IDA direct assay; IEA electronic annotation; IEP expression pattern

Associated genes (6):
- CYBA (cytochrome b-245 alpha chain): implicated, IAGP PMID:10759707; IAGP PMID:1415254; IAGP PMID:2243141 | implicated via orthology, IEA based on cyba (Dre)
- NCF1 (neutrophil cytosolic factor 1): implicated, IAGP PMID:7678602
- IFNG (interferon gamma): implicated, IDA PMID:22883043
- CYBB (cytochrome b-245 beta chain): implicated, IAGP PMID:11122248; IAGP PMID:8083361
- TLR9 (toll like receptor 9): marker, IEP PMID:18155283
- TLR5 (toll like receptor 5): marker, IEP PMID:18155283

Further genes annotated to more specific terms (7):
CYBC1, NCF1B, NCF1C, NCF2, NCF4, RAG1, RAG2

Disease: chronic granulomatous disease
A phagocyte bactericidal dysfunction characterized by an inability to resist repeated infectious diseases and a tendency to develop chronic inflammation. Life-threatening recurrent fungal and bacterial infections affecting the skin, lungs, liver, lymph nodes, and bones may occur along with swollen areas of inflamed tissues known as granulomas that can be widely distributed.
Identifier: DOID:3265
Synonyms: autosomal recessive chronic granulomatous disease; Bridges-Good syndrome; CGD; chronic granulomatous diseases; congenital dysphagocytosis; Quie syndrome
Parent terms: is a phagocyte bactericidal dysfunction
Child terms with annotated genes: autosomal recessive chronic granulomatous disease 2 (1); autosomal recessive chronic granulomatous disease 1 (3); autosomal recessive chronic granulomatous disease 4 (1); autosomal recessive chronic granulomatous disease 3 (1); X-linked chronic granulomatous disease (1); autosomal recessive chronic granulomatous disease 5 (1); combined cellular and humoral immune defects with granulomas (2)
